# NONMMUG037840

Organism: Mus musculus
Source: miEAA, NPInter mature

microRNAs (11):
mmu-miR-143-3p, mmu-miR-328-3p, mmu-miR-489-3p, mmu-miR-425-5p, mmu-miR-299a-5p, mmu-miR-760-3p, mmu-miR-6395, mmu-miR-299b-3p, mmu-miR-28a-5p, mmu-miR-338-3p, mmu-miR-7239-3p
